Organism: Homo sapiens
Source: Orphanet rare diseases and associated genes

Associated genes (1):
- LRP1 (LDL receptor related protein 1): disease-causing germline mutation(s) (loss of function), PMID:26142438

Disease: Atrophoderma vermiculata
A rare genetic skin disease characterized by childhood onset of follicular keratotic papules slowly progressing to characteristic ''honeycomb'' atrophy on the cheeks, preauricular area, and forehead. Less frequently, the condition may affect also the upper lip, ears, or limbs. Additional features include facial erythema, milia, and follicular plugs.
Identifier: ORPHA:79100
Parent terms: is a Keratosis pilaris atrophicans
